# CMP kinase activity

Organism: Arabidopsis thaliana
Source: Gene Ontology annotations
Aspect: molecular function
Evidence codes: IDA direct assay; IEA electronic annotation

Catalysis of the reaction: ATP + CMP = ADP + CDP.

Genes annotated directly (3):
- AT3G60180 (P-loop containing nucleoside triphosphate hydrolases superfamily protein): enables, IEA
- PYR6 (P-loop containing nucleoside triphosphate hydrolases superfamily protein): enables, IDA PMID:9576794; IEA
- AT4G25280 (P-loop containing nucleoside triphosphate hydrolases superfamily protein): enables, IEA

Identifier: GO:0036430
Parent terms: is a nucleoside monophosphate kinase activity
